Transcription factor: WRKY15 (AT2G23320) (part 2 of 6)
Species: Arabidopsis thaliana
Database: AGRIS AtRegNet

DAP-seq targets, PMID 27203113, continued:
AT1G65050, AT1G65080, AT1G65090, AT1G65110, AT1G65120, AT1G65130, AT1G65150, AT1G65170, AT1G65200, AT1G65230, AT1G65270, AT1G65295, AT1G65365, AT1G65481, AT1G65483, AT1G65486, AT1G65490, AT1G65500, AT1G65541, AT1G65550, AT1G65690, AT1G65720, AT1G65750, AT1G65845, AT1G65850,
AT1G65870, AT1G65900, AT1G65940, AT1G65990, AT1G66045, AT1G66070, AT1G66090, AT1G66130, AT1G66180, AT1G66210, AT1G66235, AT1G66245, AT1G66250, AT1G66310, AT1G66345, AT1G66360, AT1G66440, AT1G66450, AT1G66460, AT1G66480, AT1G66553, AT1G66650, AT1G66710, AT1G66760, AT1G66780,
AT1G66800, AT1G66830, AT1G66855, AT1G66860, AT1G66890, AT1G66900, AT1G66910, AT1G66920, AT1G66930, AT1G67050, AT1G67060, AT1G67105, AT1G67120, AT1G67130, AT1G67148, AT1G67200, AT1G67250, AT1G67270, AT1G67280, AT1G67310, AT1G67325, AT1G67328, AT1G67330, AT1G67340, AT1G67400,
AT1G67410, AT1G67420, AT1G67430, AT1G67460, AT1G67480, AT1G67510, AT1G67520, AT1G67530, AT1G67570, AT1G67620, AT1G67640, AT1G67670, AT1G67690, AT1G67700, AT1G67720, AT1G67760, AT1G67800, AT1G67820, AT1G67850, AT1G67856, AT1G67865, AT1G67875, AT1G67880, AT1G67910, AT1G67920,
AT1G68070, AT1G68110, AT1G68140, AT1G68180, AT1G68200, AT1G68300, AT1G68330, AT1G68340, AT1G68360, AT1G68380, AT1G68390, AT1G68400, AT1G68440, AT1G68470, AT1G68526, AT1G68552, AT1G68620, AT1G68630, AT1G68650, AT1G68680, AT1G68710, AT1G68735, AT1G68820, AT1G68845, AT1G68875,
AT1G68905, AT1G68907, AT1G68920, AT1G68930, AT1G68935, AT1G68940, AT1G69020, AT1G69030, AT1G69050, AT1G69060, AT1G69070, AT1G69100, AT1G69110, AT1G69140, AT1G69150, AT1G69160, AT1G69190, AT1G69210, AT1G69250, AT1G69350, AT1G69420, AT1G69450, AT1G69470, AT1G69510, AT1G69520,
AT1G69526, AT1G69550, AT1G69570, AT1G69580, AT1G69610, AT1G69660, AT1G69760, AT1G69790, AT1G69818, AT1G69840, AT1G69860, AT1G69890, AT1G69900, AT1G69910, AT1G69980, AT1G69990, AT1G70010, AT1G70050, AT1G70100, AT1G70110, AT1G70130, AT1G70160, AT1G70185, AT1G70200, AT1G70209,
AT1G70220, AT1G70250, AT1G70340, AT1G70360, AT1G70380, AT1G70400, AT1G70420, AT1G70430, AT1G70450, AT1G70470, AT1G70500, AT1G70505, AT1G70550, AT1G70570, AT1G70590, AT1G70630, AT1G70720, AT1G70740, AT1G70750, AT1G70770, AT1G70780, AT1G70782, AT1G70790, AT1G70810, AT1G70820,
AT1G70900, AT1G70944, AT1G70949, AT1G70950, AT1G70970, AT1G70990, AT1G71015, AT1G71070, AT1G71090, AT1G71170, AT1G71200, AT1G71210, AT1G71250, AT1G71290, AT1G71300, AT1G71350, AT1G71430, AT1G71450, AT1G71520, AT1G71530, AT1G71691, AT1G71695, AT1G71700, AT1G71730, AT1G71780,
AT1G71810, AT1G71866, AT1G71870, AT1G71910, AT1G71950, AT1G71980, AT1G72010, AT1G72030, AT1G72060, AT1G72090, AT1G72100, AT1G72120, AT1G72125, AT1G72130, AT1G72131, AT1G72141, AT1G72175, AT1G72190, AT1G72200, AT1G72220, AT1G72250, AT1G72270, AT1G72390, AT1G72430, AT1G72480,
AT1G72490, AT1G72500, AT1G72530, AT1G72590, AT1G72600, AT1G72645, AT1G72700, AT1G72720, AT1G72730, AT1G72740, AT1G72760, AT1G72790, AT1G72820, AT1G72855, AT1G72870, AT1G72880, AT1G72890, AT1G72900, AT1G72910, AT1G72950, AT1G73020, AT1G73110, AT1G73130, AT1G73160, AT1G73170,
AT1G73210, AT1G73230, AT1G73325, AT1G73340, AT1G73350, AT1G73400, AT1G73440, AT1G73480, AT1G73490, AT1G73570, AT1G73602, AT1G73610, AT1G73620, AT1G73630, AT1G73655, AT1G73660, AT1G73710, AT1G73740, AT1G73760, AT1G73810, AT1G73820, AT1G73850, AT1G73860, AT1G73875, AT1G73920,
AT1G73940, AT1G73950, AT1G73970, AT1G74010, AT1G74060, AT1G74088, AT1G74120, AT1G74140, AT1G74150, AT1G74280, AT1G74290, AT1G74300, AT1G74330, AT1G74350, AT1G74360, AT1G74370, AT1G74410, AT1G74440, AT1G74450, AT1G74457, AT1G74490, AT1G74510, AT1G74640, AT1G74680, AT1G74750,
AT1G74770, AT1G74780, AT1G74790, AT1G74800, AT1G74820, AT1G74840, AT1G74870, AT1G74910, AT1G74990, AT1G75000, AT1G75140, AT1G75160, AT1G75163, AT1G75166, AT1G75200, AT1G75210, AT1G75230, AT1G75290, AT1G75295, AT1G75300, AT1G75420, AT1G75460, AT1G75490, AT1G75510, AT1G75580,
AT1G75590, AT1G75620, AT1G75640, AT1G75670, AT1G75710, AT1G75717, AT1G75810, AT1G75900, AT1G75920, AT1G75970, AT1G76065, AT1G76070, AT1G76110, AT1G76120, AT1G76140, AT1G76170, AT1G76185, AT1G76220, AT1G76270, AT1G76290, AT1G76330, AT1G76350, AT1G76360, AT1G76370, AT1G76405,
AT1G76440, AT1G76510, AT1G76520, AT1G76530, AT1G76570, AT1G76580, AT1G76600, AT1G76610, AT1G76620, AT1G76640, AT1G76660, AT1G76705, AT1G76740, AT1G76770, AT1G76780, AT1G76800, AT1G76870, AT1G76878, AT1G76892, AT1G76920, AT1G76970, AT1G76980, AT1G76994, AT1G77010, AT1G77030,
AT1G77040, AT1G77095, AT1G77122, AT1G77131, AT1G77145, AT1G77190, AT1G77200, AT1G77220, AT1G77270, AT1G77280, AT1G77290, AT1G77310, AT1G77330, AT1G77340, AT1G77370, AT1G77420, AT1G77480, AT1G77500, AT1G77520, AT1G77525, AT1G77530, AT1G77550, AT1G77580, AT1G77610, AT1G77640,
AT1G77650, AT1G77655, AT1G77730, AT1G77746, AT1G77750, AT1G77765, AT1G77770, AT1G77780, AT1G77790, AT1G77800, AT1G77810, AT1G77820, AT1G77840, AT1G77890, AT1G77940, AT1G78010, AT1G78060, AT1G78070, AT1G78170, AT1G78180, AT1G78190, AT1G78250, AT1G78310, AT1G78330, AT1G78400,
AT1G78420, AT1G78460, AT1G78480, AT1G78500, AT1G78530, AT1G78550, AT1G78560, AT1G78730, AT1G78740, AT1G78750, AT1G78780, AT1G78830, AT1G78840, AT1G78850, AT1G78860, AT1G78915, AT1G78922, AT1G78930, AT1G78940, AT1G78995, AT1G79030, AT1G79100, AT1G79130, AT1G79150, AT1G79170,
AT1G79240, AT1G79245, AT1G79470, AT1G79510, AT1G79520, AT1G79529, AT1G79570, AT1G79600, AT1G79620, AT1G79740, AT1G79870, AT1G79890, AT1G79915, AT1G79950, AT1G79980, AT1G80000, AT1G80030, AT1G80060, AT1G80120, AT1G80130, AT1G80170, AT1G80200, AT1G80230, AT1G80280, AT1G80290,
AT1G80320, AT1G80380, AT1G80400, AT1G80450, AT1G80500, AT1G80510, AT1G80520, AT1G80530, AT1G80540, AT1G80570, AT1G80610, AT1G80620, AT1G80690, AT1G80745, AT1G80810, AT1G80831, AT1G80880, AT1G80910, AT1G80930, AT2G01023, AT2G01034, AT2G01050, AT2G01060, AT2G01130, AT2G01250,
AT2G01275, AT2G01310, AT2G01360, AT2G01372, AT2G01400, AT2G01410, AT2G01460, AT2G01480, AT2G01560, AT2G01580, AT2G01600, AT2G01610, AT2G01680, AT2G01790, AT2G01810, AT2G01920, AT2G01990, AT2G02060, AT2G02061, AT2G02205, AT2G02210, AT2G02410, AT2G02430, AT2G02440, AT2G02510,
AT2G02515, AT2G02520, AT2G02550, AT2G02570, AT2G02590, AT2G02610, AT2G02620, AT2G02630, AT2G02650, AT2G02670, AT2G02680, AT2G02690, AT2G02700, AT2G02730, AT2G02770, AT2G02795, AT2G02960, AT2G03000, AT2G03010, AT2G03100, AT2G03110, AT2G03130, AT2G03140, AT2G03250, AT2G03330,
AT2G03360, AT2G03380, AT2G03470, AT2G03500, AT2G03505, AT2G03510, AT2G03580, AT2G03690, AT2G03810, AT2G03821, AT2G03900, AT2G03915, AT2G03932, AT2G03940, AT2G03955, AT2G03960, AT2G03972, AT2G04037, AT2G04042, AT2G04046, AT2G04047, AT2G04070, AT2G04090, AT2G04100, AT2G04110,
AT2G04115, AT2G04135, AT2G04170, AT2G04210, AT2G04220, AT2G04260, AT2G04300, AT2G04378, AT2G04400, AT2G04490, AT2G04495, AT2G04500, AT2G04510, AT2G04515, AT2G04570, AT2G04580, AT2G04610, AT2G04650, AT2G04680, AT2G04740, AT2G04750, AT2G04770, AT2G04852, AT2G04860, AT2G04865,
AT2G04925, AT2G04930, AT2G05000, AT2G05010, AT2G05020, AT2G05030, AT2G05090, AT2G05115, AT2G05133, AT2G05160, AT2G05171, AT2G05190, AT2G05260, AT2G05320, AT2G05330, AT2G05340, AT2G05360, AT2G05410, AT2G05518, AT2G05530, AT2G05540, AT2G05550, AT2G05635, AT2G05640, AT2G05715,
AT2G05730, AT2G05752, AT2G05760, AT2G05780, AT2G05786, AT2G05790, AT2G05800, AT2G05803, AT2G05845, AT2G05910, AT2G05914, AT2G05935, AT2G05950, AT2G05970, AT2G06020, AT2G06025, AT2G06040, AT2G06080, AT2G06125, AT2G06170, AT2G06180, AT2G06230, AT2G06280, AT2G06296, AT2G06390,
AT2G06400, AT2G06410, AT2G06480, AT2G06500, AT2G06760, AT2G06770, AT2G06820, AT2G06822, AT2G06830, AT2G06912, AT2G06922, AT2G06950, AT2G06960, AT2G06980, AT2G06985, AT2G07020, AT2G07042, AT2G07100, AT2G07110, AT2G07155, AT2G07170, AT2G07180, AT2G07190, AT2G07230, AT2G07240,
AT2G07280, AT2G07300, AT2G07362, AT2G07400, AT2G07480, AT2G07483, AT2G07500, AT2G07510, AT2G07521, AT2G07530, AT2G07600, AT2G07620, AT2G07635, AT2G07700, AT2G07720, AT2G07740, AT2G07760, AT2G07791, AT2G08986, AT2G09795, AT2G09800, AT2G09860, AT2G09992, AT2G09994, AT2G10014,
AT2G10050, AT2G10240, AT2G10253, AT2G10260, AT2G10265, AT2G10270, AT2G10330, AT2G10340, AT2G10510, AT2G10530, AT2G10537, AT2G10610, AT2G10735, AT2G10860, AT2G10950, AT2G10990, AT2G11010, AT2G11135, AT2G11140, AT2G11150, AT2G11170, AT2G11190, AT2G11210, AT2G11220, AT2G11240,
AT2G11320, AT2G11330, AT2G11350, AT2G11462, AT2G11522, AT2G11600, AT2G11610, AT2G11640, AT2G11650, AT2G11651, AT2G11690, AT2G11851, AT2G11880, AT2G11891, AT2G11910, AT2G11940, AT2G11950, AT2G12170, AT2G12290, AT2G12330, AT2G12400, AT2G12408, AT2G12462, AT2G12470, AT2G12475,
AT2G12500, AT2G12640, AT2G12646, AT2G12680, AT2G12720, AT2G12730, AT2G12770, AT2G12890, AT2G12945, AT2G13080, AT2G13115, AT2G13116, AT2G13125, AT2G13128, AT2G13146, AT2G13150, AT2G13170, AT2G13180, AT2G13190, AT2G13274, AT2G13295, AT2G13350, AT2G13363, AT2G13420, AT2G13431,
AT2G13440, AT2G13469, AT2G13490, AT2G13500, AT2G13542, AT2G13550, AT2G13623, AT2G13640, AT2G13665, AT2G13690, AT2G13705, AT2G13730, AT2G13760, AT2G13830, AT2G13851, AT2G13895, AT2G13900, AT2G13910, AT2G13940, AT2G13950, AT2G13970, AT2G13975, AT2G14060, AT2G14080, AT2G14090,
AT2G14160, AT2G14180, AT2G14255, AT2G14285, AT2G14290, AT2G14405, AT2G14420, AT2G14510, AT2G14520, AT2G14570, AT2G14590, AT2G14635, AT2G14690, AT2G14700, AT2G14710, AT2G14730, AT2G14760, AT2G14810, AT2G14830, AT2G14870, AT2G14878, AT2G14880, AT2G14900, AT2G14910, AT2G14980,
AT2G15012, AT2G15020, AT2G15025, AT2G15130, AT2G15160, AT2G15170, AT2G15240, AT2G15260, AT2G15300, AT2G15327, AT2G15345, AT2G15360, AT2G15500, AT2G15510, AT2G15555, AT2G15580, AT2G15610, AT2G15630, AT2G15650, AT2G15670, AT2G15690, AT2G15730, AT2G15740, AT2G15750, AT2G15765,
AT2G15780, AT2G15800, AT2G15815, AT2G15830, AT2G15840, AT2G15880, AT2G16000, AT2G16010, AT2G16040, AT2G16140, AT2G16190, AT2G16210, AT2G16220, AT2G16250, AT2G16270, AT2G16290, AT2G16340, AT2G16380, AT2G16385, AT2G16405, AT2G16420, AT2G16450, AT2G16530, AT2G16535, AT2G16592,
AT2G16595, AT2G16660, AT2G16670, AT2G16710, AT2G16760, AT2G16840, AT2G16870, AT2G16895, AT2G16900, AT2G16905, AT2G16930, AT2G16940, AT2G16955, AT2G16990, AT2G17000, AT2G17020, AT2G17033, AT2G17036, AT2G17043, AT2G17060, AT2G17064, AT2G17070, AT2G17110, AT2G17140, AT2G17150,
AT2G17160, AT2G17295, AT2G17320, AT2G17340, AT2G17490, AT2G17500, AT2G17525, AT2G17556, AT2G17590, AT2G17600, AT2G17610, AT2G17680, AT2G17723, AT2G17740, AT2G17760, AT2G17880, AT2G17920, AT2G17930, AT2G17990, AT2G18010, AT2G18070, AT2G18100, AT2G18115, AT2G18140, AT2G18150,
AT2G18162, AT2G18200, AT2G18210, AT2G18310, AT2G18370, AT2G18420, AT2G18480, AT2G18560, AT2G18570, AT2G18600, AT2G18630, AT2G18690, AT2G18735, AT2G18740, AT2G18770, AT2G18890, AT2G18910, AT2G18917, AT2G18938, AT2G18969, AT2G18970, AT2G18980, AT2G19010, AT2G19050, AT2G19060,
AT2G19090, AT2G19100, AT2G19130, AT2G19146, AT2G19160, AT2G19180, AT2G19200, AT2G19210, AT2G19220, AT2G19260, AT2G19360, AT2G19385, AT2G19390, AT2G19410, AT2G19440, AT2G19460, AT2G19630, AT2G19700, AT2G19730, AT2G19740, AT2G19796, AT2G19806, AT2G19840, AT2G19880, AT2G19910,
AT2G19920, AT2G19930, AT2G19940, AT2G19960, AT2G19980, AT2G20010, AT2G20030, AT2G20050, AT2G20070, AT2G20080, AT2G20100, AT2G20110, AT2G20142, AT2G20150, AT2G20250, AT2G20280, AT2G20298, AT2G20320, AT2G20330, AT2G20350, AT2G20390, AT2G20400, AT2G20410, AT2G20420, AT2G20453,
AT2G20463, AT2G20465, AT2G20470, AT2G20562, AT2G20590, AT2G20635, AT2G20650, AT2G20720, AT2G20724, AT2G20740, AT2G20760, AT2G20780, AT2G20805, AT2G20820, AT2G20830, AT2G20835, AT2G20910, AT2G20920, AT2G20921, AT2G20940, AT2G21010, AT2G21020, AT2G21030, AT2G21080, AT2G21110,
AT2G21120, AT2G21195, AT2G21200, AT2G21210, AT2G21220, AT2G21230, AT2G21290, AT2G21300, AT2G21380, AT2G21385, AT2G21390, AT2G21420, AT2G21430, AT2G21460, AT2G21480, AT2G21500, AT2G21520, AT2G21530, AT2G21550, AT2G21630, AT2G21780, AT2G21840, AT2G21850, AT2G21860, AT2G21905,
AT2G22030, AT2G22060, AT2G22080, AT2G22122, AT2G22160, AT2G22220, AT2G22320, AT2G22380, AT2G22420, AT2G22426, AT2G22460, AT2G22510, AT2G22530, AT2G22610, AT2G22620, AT2G22660, AT2G22750, AT2G22760, AT2G22795, AT2G22802, AT2G22805, AT2G22820, AT2G22880, AT2G22941, AT2G22942,
AT2G23060, AT2G23067, AT2G23090, AT2G23093, AT2G23118, AT2G23148, AT2G23171, AT2G23200, AT2G23210, AT2G23230, AT2G23270, AT2G23300, AT2G23321, AT2G23330, AT2G23360, AT2G23450, AT2G23500, AT2G23520, AT2G23530, AT2G23690, AT2G23700, AT2G23710, AT2G23755, AT2G23790, AT2G23820,
AT2G23830, AT2G23834, AT2G23860, AT2G23870, AT2G23890, AT2G23910, AT2G23945, AT2G23950, AT2G23960, AT2G24080, AT2G24130, AT2G24140, AT2G24160, AT2G24165, AT2G24170, AT2G24240, AT2G24250, AT2G24255, AT2G24280, AT2G24290, AT2G24300, AT2G24350, AT2G24370, AT2G24395, AT2G24400,
AT2G24480, AT2G24530, AT2G24560, AT2G24600, AT2G24620, AT2G24645, AT2G24670, AT2G24693, AT2G24735, AT2G24750, AT2G24760, AT2G24791, AT2G24890, AT2G24945, AT2G25010, AT2G25025, AT2G25070, AT2G25185, AT2G25210, AT2G25220, AT2G25260, AT2G25270, AT2G25280, AT2G25300, AT2G25305,
AT2G25310, AT2G25320, AT2G25355, AT2G25370, AT2G25380, AT2G25409, AT2G25410, AT2G25420, AT2G25430, AT2G25450, AT2G25460, AT2G25480, AT2G25482, AT2G25520, AT2G25530, AT2G25590, AT2G25610, AT2G25625, AT2G25670, AT2G25697, AT2G25720, AT2G25730, AT2G25735, AT2G25740, AT2G25760,
AT2G25790, AT2G25800, AT2G25890, AT2G25910, AT2G25950, AT2G25975, AT2G25990, AT2G26100, AT2G26130, AT2G26190, AT2G26200, AT2G26230, AT2G26240, AT2G26270, AT2G26360, AT2G26370, AT2G26380, AT2G26390, AT2G26440, AT2G26450, AT2G26455, AT2G26470, AT2G26610, AT2G26690, AT2G26695,
AT2G26750, AT2G26780, AT2G26840, AT2G26860, AT2G26920, AT2G26970, AT2G27080, AT2G27130, AT2G27160, AT2G27229, AT2G27310, AT2G27315, AT2G27340, AT2G27375, AT2G27385, AT2G27389, AT2G27395, AT2G27420, AT2G27430, AT2G27520, AT2G27540, AT2G27560, AT2G27580, AT2G27590, AT2G27630,
AT2G27650, AT2G27660, AT2G27700, AT2G27720, AT2G27770, AT2G27900, AT2G27980, AT2G28060, AT2G28080, AT2G28085, AT2G28090, AT2G28120, AT2G28130, AT2G28200, AT2G28220, AT2G28270, AT2G28280, AT2G28310, AT2G28330, AT2G28370, AT2G28410, AT2G28426, AT2G28440, AT2G28450, AT2G28460,
AT2G28490, AT2G28507, AT2G28540, AT2G28570, AT2G28580, AT2G28590, AT2G28605, AT2G28620, AT2G28625, AT2G28660, AT2G28690, AT2G28710, AT2G28720, AT2G28750, AT2G28755, AT2G28770, AT2G28810, AT2G28870, AT2G28920, AT2G28940, AT2G28960, AT2G28970, AT2G28980, AT2G28990, AT2G29000,
AT2G29010, AT2G29030, AT2G29040, AT2G29065, AT2G29150, AT2G29210, AT2G29220, AT2G29250, AT2G29270, AT2G29310, AT2G29340, AT2G29360, AT2G29370, AT2G29520, AT2G29600, AT2G29610, AT2G29628, AT2G29660, AT2G29790, AT2G29810, AT2G29910, AT2G29920, AT2G29970, AT2G29995, AT2G30000,
AT2G30020, AT2G30032, AT2G30050, AT2G30060, AT2G30090, AT2G30150, AT2G30160, AT2G30190, AT2G30220, AT2G30270, AT2G30300, AT2G30310, AT2G30380, AT2G30480, AT2G30530, AT2G30560, AT2G30600, AT2G30620, AT2G30650, AT2G30660, AT2G30680, AT2G30695, AT2G30700, AT2G30710, AT2G30730,
AT2G30740, AT2G30766, AT2G30780, AT2G30820, AT2G30840, AT2G30850, AT2G30890, AT2G30933, AT2G30940, AT2G30984, AT2G30985, AT2G30990, AT2G31018, AT2G31050, AT2G31080, AT2G31090, AT2G31100, AT2G31130, AT2G31215, AT2G31240, AT2G31290, AT2G31335, AT2G31345, AT2G31370, AT2G31390,
AT2G31410, AT2G31420, AT2G31425, AT2G31432, AT2G31460, AT2G31580, AT2G31670, AT2G31700, AT2G31710, AT2G31730, AT2G31740, AT2G31800, AT2G31810, AT2G31820, AT2G31860, AT2G31902, AT2G31990, AT2G32000, AT2G32020, AT2G32030, AT2G32060, AT2G32110, AT2G32150, AT2G32170, AT2G32179,
AT2G32220, AT2G32235, AT2G32240, AT2G32291, AT2G32295, AT2G32315, AT2G32320, AT2G32340, AT2G32350, AT2G32380, AT2G32415, AT2G32450, AT2G32470, AT2G32520, AT2G32580, AT2G32710, AT2G32730, AT2G32750, AT2G32785, AT2G32795, AT2G32840, AT2G32870, AT2G32905, AT2G32970, AT2G33000,
AT2G33051, AT2G33090, AT2G33140, AT2G33170, AT2G33200, AT2G33205, AT2G33255, AT2G33350, AT2G33360, AT2G33390, AT2G33410, AT2G33420, AT2G33509, AT2G33630, AT2G33640, AT2G33690, AT2G33710, AT2G33760, AT2G33780, AT2G33793, AT2G33815, AT2G33845, AT2G33847, AT2G33850, AT2G33855,
AT2G33890, AT2G33900, AT2G33910, AT2G33930, AT2G33950, AT2G33970, AT2G34000, AT2G34060, AT2G34150, AT2G34160, AT2G34170, AT2G34185, AT2G34186, AT2G34190, AT2G34200, AT2G34210, AT2G34250, AT2G34300, AT2G34315, AT2G34320, AT2G34330, AT2G34350, AT2G34355, AT2G34380, AT2G34400,
AT2G34450, AT2G34480, AT2G34510, AT2G34580, AT2G34620, AT2G34655, AT2G34670, AT2G34700, AT2G34740, AT2G34810, AT2G34820, AT2G34835, AT2G34950, AT2G34990, AT2G35030, AT2G35050, AT2G35090, AT2G35120, AT2G35170, AT2G35208, AT2G35250, AT2G35330, AT2G35345, AT2G35360, AT2G35380,
AT2G35410, AT2G35460, AT2G35470, AT2G35570, AT2G35580, AT2G35590, AT2G35613, AT2G35640, AT2G35658, AT2G35680, AT2G35730, AT2G35742, AT2G35810, AT2G35820, AT2G35850, AT2G35859, AT2G35880, AT2G35900, AT2G35910, AT2G35945, AT2G36026, AT2G36040, AT2G36090, AT2G36180, AT2G36200,
AT2G36210, AT2G36220, AT2G36255, AT2G36280, AT2G36320, AT2G36325, AT2G36330, AT2G36340, AT2G36355, AT2G36360, AT2G36370, AT2G36402, AT2G36410, AT2G36440, AT2G36470, AT2G36480, AT2G36520, AT2G36560, AT2G36571, AT2G36580, AT2G36630, AT2G36650, AT2G36680, AT2G36690, AT2G36695,
AT2G36700, AT2G36724, AT2G36810, AT2G36815, AT2G36854, AT2G36860, AT2G36885, AT2G36895, AT2G36930, AT2G36950, AT2G36970, AT2G37035, AT2G37070, AT2G37130, AT2G37140, AT2G37195, AT2G37200, AT2G37220, AT2G37290, AT2G37320, AT2G37370, AT2G37420, AT2G37435, AT2G37440, AT2G37478,
AT2G37480, AT2G37500, AT2G37510, AT2G37540, AT2G37585, AT2G37670, AT2G37690, AT2G37700, AT2G37730, AT2G37750, AT2G37780, AT2G37800, AT2G37810, AT2G37820, AT2G37890, AT2G37900, AT2G37910, AT2G37950, AT2G37975, AT2G37980, AT2G37990, AT2G38010, AT2G38070, AT2G38090, AT2G38100,
AT2G38152, AT2G38160, AT2G38240, AT2G38250, AT2G38255, AT2G38260, AT2G38304, AT2G38350, AT2G38390, AT2G38550, AT2G38570, AT2G38580, AT2G38630, AT2G38646, AT2G38660, AT2G38680, AT2G38790, AT2G38823, AT2G38840, AT2G38870, AT2G38890, AT2G38900, AT2G38920, AT2G38970, AT2G38990,
AT2G38995, AT2G39040, AT2G39110, AT2G39130, AT2G39160, AT2G39170, AT2G39210, AT2G39270, AT2G39400, AT2G39410, AT2G39415, AT2G39420, AT2G39430, AT2G39445, AT2G39490, AT2G39518, AT2G39520, AT2G39530, AT2G39540, AT2G39580, AT2G39620, AT2G39630, AT2G39640, AT2G39670, AT2G39710,
AT2G39795, AT2G39851, AT2G39920, AT2G39950, AT2G39960, AT2G39975, AT2G39980, AT2G40004, AT2G40008, AT2G40020, AT2G40050, AT2G40070, AT2G40095, AT2G40113, AT2G40200, AT2G40205, AT2G40230, AT2G40250, AT2G40260, AT2G40270, AT2G40350, AT2G40400, AT2G40460, AT2G40480, AT2G40600,
AT2G40620, AT2G40630, AT2G40660, AT2G40700, AT2G40745, AT2G40770, AT2G40800, AT2G40820, AT2G40910, AT2G40920, AT2G40925, AT2G40955, AT2G40980, AT2G40990, AT2G40995, AT2G41000, AT2G41020, AT2G41040, AT2G41050, AT2G41060, AT2G41120, AT2G41150, AT2G41160, AT2G41170, AT2G41178,
AT2G41225, AT2G41250, AT2G41342, AT2G41380, AT2G41410, AT2G41451, AT2G41470, AT2G41550, AT2G41610, AT2G41620, AT2G41640, AT2G41670, AT2G41710, AT2G41730, AT2G41760, AT2G41780, AT2G41810, AT2G41830, AT2G41835, AT2G41870, AT2G41905, AT2G41930, AT2G41945, AT2G41950, AT2G41960,
AT2G41970, AT2G41980, AT2G42020, AT2G42060, AT2G42080, AT2G42100, AT2G42110, AT2G42140, AT2G42150, AT2G42170, AT2G42270, AT2G42300, AT2G42310, AT2G42320, AT2G42350, AT2G42360, AT2G42370, AT2G42390, AT2G42460, AT2G42480, AT2G42485, AT2G42490, AT2G42520, AT2G42560, AT2G42640,
AT2G42690, AT2G42750, AT2G42760, AT2G42770, AT2G42835, AT2G42900, AT2G42950, AT2G42955, AT2G42980, AT2G43030, AT2G43090, AT2G43120, AT2G43140, AT2G43141, AT2G43150, AT2G43160, AT2G43180, AT2G43210, AT2G43220, AT2G43230, AT2G43250, AT2G43255, AT2G43300, AT2G43320, AT2G43371,
AT2G43375, AT2G43390, AT2G43450, AT2G43480, AT2G43580, AT2G43590, AT2G43600, AT2G43610, AT2G43620, AT2G43630, AT2G43690, AT2G43700, AT2G43720, AT2G43740, AT2G43745, AT2G43760, AT2G43850, AT2G43880, AT2G43890, AT2G44010, AT2G44040, AT2G44060, AT2G44070, AT2G44120, AT2G44130,
AT2G44140, AT2G44198, AT2G44200, AT2G44210, AT2G44220, AT2G44230, AT2G44260, AT2G44290, AT2G44330, AT2G44340, AT2G44360, AT2G44370, AT2G44380, AT2G44390, AT2G44410, AT2G44420, AT2G44430, AT2G44500, AT2G44510, AT2G44578, AT2G44580, AT2G44581, AT2G44600, AT2G44630, AT2G44660,
AT2G44710, AT2G44735, AT2G44760, AT2G44770, AT2G44780, AT2G44800, AT2G44820, AT2G44920, AT2G44925, AT2G44930, AT2G44940, AT2G45020, AT2G45030, AT2G45040, AT2G45120, AT2G45220, AT2G45290, AT2G45300, AT2G45360, AT2G45434, AT2G45460, AT2G45500, AT2G45530, AT2G45540, AT2G45590,
AT2G45600, AT2G45610, AT2G45620, AT2G45630, AT2G45670, AT2G45695, AT2G45700, AT2G45710, AT2G45720, AT2G45750, AT2G45780, AT2G45820, AT2G45850, AT2G45920, AT2G45930, AT2G46000, AT2G46060, AT2G46140, AT2G46150, AT2G46160, AT2G46170, AT2G46192, AT2G46360, AT2G46375, AT2G46380,
AT2G46493, AT2G46494, AT2G46495, AT2G46535, AT2G46550, AT2G46560, AT2G46620, AT2G46630, AT2G46662, AT2G46690, AT2G46735, AT2G46780, AT2G46910, AT2G46915, AT2G46940, AT2G47010, AT2G47120, AT2G47150, AT2G47210, AT2G47250, AT2G47310, AT2G47320, AT2G47330, AT2G47360, AT2G47370,
AT2G47390, AT2G47440, AT2G47485, AT2G47500, AT2G47550, AT2G47560, AT2G47630, AT2G47640, AT2G47680, AT2G47720, AT2G47740, AT2G47820, AT2G47830, AT2G47870, AT2G47890, AT2G47950, AT2G48000, AT2G48030, AT2G48060, AT2G48160, AT3G01030, AT3G01060, AT3G01085, AT3G01130, AT3G01175,
AT3G01190, AT3G01202, AT3G01230, AT3G01270, AT3G01300, AT3G01323, AT3G01325, AT3G01327, AT3G01331, AT3G01345, AT3G01360, AT3G01380, AT3G01400, AT3G01472, AT3G01490, AT3G01513, AT3G01570, AT3G01572, AT3G01690, AT3G01720, AT3G01730, AT3G01740, AT3G01760, AT3G01800, AT3G01830,
AT3G01850, AT3G01870, AT3G01880, AT3G01930, AT3G01960, AT3G01980, AT3G02010, AT3G02060, AT3G02065, AT3G02070, AT3G02100, AT3G02120, AT3G02160, AT3G02242, AT3G02250, AT3G02270, AT3G02280, AT3G02315, AT3G02360, AT3G02420, AT3G02430, AT3G02468, AT3G02480, AT3G02500, AT3G02510,
AT3G02590, AT3G02610, AT3G02630, AT3G02650, AT3G02700, AT3G02710, AT3G02790, AT3G02840, AT3G02860, AT3G02880, AT3G02890, AT3G02900, AT3G02910, AT3G02930, AT3G02960, AT3G03000, AT3G03070, AT3G03160, AT3G03240, AT3G03280, AT3G03290, AT3G03320, AT3G03350, AT3G03360, AT3G03400,
AT3G03405, AT3G03500, AT3G03570, AT3G03590, AT3G03610, AT3G03620, AT3G03670, AT3G03680, AT3G03700, AT3G03826, AT3G03845, AT3G03852, AT3G03855, AT3G03920, AT3G03930, AT3G03960, AT3G04000, AT3G04010, AT3G04020, AT3G04130, AT3G04140, AT3G04181, AT3G04184, AT3G04200, AT3G04220,
AT3G04250, AT3G04270, AT3G04300, AT3G04310, AT3G04320, AT3G04330, AT3G04360, AT3G04490, AT3G04500, AT3G04540, AT3G04545, AT3G04550, AT3G04590, AT3G04600, AT3G04650, AT3G04700, AT3G04717, AT3G04721, AT3G04732, AT3G04750, AT3G04760, AT3G04820, AT3G04830, AT3G04840, AT3G04850,
AT3G04854, AT3G04950, AT3G04960, AT3G04970, AT3G04980, AT3G04990, AT3G05050, AT3G05150, AT3G05155, AT3G05160, AT3G05165, AT3G05193, AT3G05220, AT3G05260, AT3G05270, AT3G05320, AT3G05327, AT3G05340, AT3G05345, AT3G05350, AT3G05390, AT3G05415, AT3G05425, AT3G05440, AT3G05450,
AT3G05460, AT3G05470, AT3G05510, AT3G05550, AT3G05560, AT3G05570, AT3G05610, AT3G05640, AT3G05670, AT3G05675, AT3G05685, AT3G05725, AT3G05727, AT3G05730, AT3G05755, AT3G05810, AT3G05900, AT3G05950, AT3G06000, AT3G06070, AT3G06125, AT3G06130, AT3G06142, AT3G06170, AT3G06180
